Organism: Homo sapiens
Source: Enrichr library UK Biobank GWAS v1
Set type: genes mapped to variants associated with a trait
Resource: https://www.ukbiobank.ac.uk/tag/gwas/

Genes (24):
ARAP2 ATP2C1 ATP5MJ CABCOCO1 CHRNA4 CYP2A6 DBH EPHX2 FAM163B HPS5 MAPKAP1 MDFIC MSRA NCAM1 NEK11 NT5C2 NUCB2 PHF5A PTPRF SCAI SEMA6D SIK3 SIX3 TENM2

Gene list: Current smoker 20116 2
